Set: mef2a
Species: Homo sapiens
Database: Harmonizome dataset GeneRIF Biological Term Annotations
Description: myocyte enhancer factor 2A. The protein encoded by this gene is a DNA-binding transcription factor that activates many muscle-specific, growth factor-induced, and stress-induced genes. The encoded protein can act as a homodimer or as a heterodimer and is involved in several cellular processes, including muscle development, neuronal differentiation, cell growth control, and apoptosis. Defects in this gene could be a cause of autosomal dominant coronary artery disease 1 with myocardial infarction (ADCAD1). Several transcript variants encoding different isoforms have been found for this gene.[provided by RefSeq, Jan 2010] (NCBI Entrez Gene Database, 4205)
Set type: biological term
Association: gene-biological term associations from literature-supported statements describing functions of genes
Measurement: association by literature curation

Genes (23):
ACTN4, CMYA5, HDAC2, HDAC5, HDAC9, JUN, KLF2, MEF2A, MEF2C, MEF2D, MMP10, NDUFC2, NRF1, PIAS1, PITX2, PPP1CA, RUNX1, SENP2, SHC1, SLC2A4, SLC2A4RG, SUMO1, THADA
